Organism: Homo sapiens
Source: miEAA, miRTarBase mature

microRNAs (13):
- hsa-miR-329-3p
- hsa-miR-181a-5p
- hsa-miR-6754-3p
- hsa-miR-181d-5p
- hsa-miR-8485
- hsa-miR-8064
- hsa-miR-6837-3p
- hsa-miR-377-3p
- hsa-miR-4262
- hsa-miR-181b-5p
- hsa-miR-362-3p
- hsa-miR-412-3p
- hsa-miR-181c-5p

microRNA set: SCN8A
